absent stapes annular ligament
Mus musculus, Mouse Genome Informatics, Mammalian Phenotype annotations of single-gene genotypes

missing the ring of fibrous tissue that connects the base of the stapes to the oval window (aka fenestra vestibuli) of the inner ear

Identifier: MP:0030401
Synonyms: absent annular stapedial ligament; absent ligamentum annulare stapedis; absent stapedial annular ligament
Parent terms: is a abnormal stapes annular ligament morphology

Genes whose perturbation gives this phenotype (1):
- Gdf6 (growth differentiation factor 6): Gdf6<tm1Kng>/Gdf6<tm1Kng> PMID:12606286
